Organism: Rattus norvegicus
Source: Rat Genome Database disease ontology annotations
Evidence codes: ISO sequence orthology

Genes annotated directly (1):
- Letm1 (leucine zipper and EF-hand containing transmembrane protein 1): ISO from ClinVar PMID:25741868

Disease: LETM1-ASSOCIATED CLINICAL SPECTRUM WITH PREDOMINANT NERVOUS SYSTEM INVOLVEMENT
This is a disease syndrome which includes global developmental delay, developmental regression, loss of independent ambulation, decreased body weight, decreased body height, and various other symptoms.
Identifier: DOID:9007578
Parent terms: is a nervous system disease; is a Multiple Abnormalities
